Regulator: Psip1 (PC4 and SFRS1 interacting protein 1)
Species: Mus musculus
Database: RegNetwork

Targets (3):
Nanog, Smc3, Smc4
